# autosomal dominant nonsyndromic deafness 4A

Organism: Saccharomyces cerevisiae S288C
Source: Alliance of Genome Resources disease annotations
Evidence codes: IEA electronic annotation

An autosomal dominant nonsyndromic deafness that is characterized by postlingual onset with flat or gently sloping hearing audioprofiles and has material basis in mutation in the MYH14 gene on chromosome 19q13.33.

Associated genes (1):
- MYO1 (myosin 1): implicated via orthology, IEA based on MYH14 (Hsa)

Identifier: DOID:0110573
Synonyms: autosomal dominant deafness 4A; AUTOSOMAL DOMINANT NONSYNDROMIC HEARING LOSS 4A; DFNA4A
Parent terms: is a autosomal dominant nonsyndromic deafness
